PMC6604319-13072 2019 278 MOESM3 ESM.xlsx-GSEA TET2-CCRF-CEM EV Vs Ectopic TET2 TET2
Homo sapiens, Enrichr library Rummagene transcription factors

Study: PMC6604319
Set type: gene sets mined from supplementary tables of open-access papers
Resource: https://rummagene.com/

Genes (88):
- AKT2 (AKT serine/threonine kinase 2)
- ARID3A (AT-rich interaction domain 3A)
- ATM (ATM serine/threonine kinase)
- AURKA (aurora kinase A)
- BAX (BCL2 associated X, apoptosis regulator)
- BIN1 (bridging integrator 1)
- BRCA1 (BRCA1 DNA repair associated)
- BTG2 (BTG anti-proliferation factor 2)
- CALR (calreticulin)
- CARM1 (coactivator associated arginine methyltransferase 1)
- CASP2 (caspase 2)
- CCNB1 (cyclin B1)
- CCNK (cyclin K)
- CDC25C (cell division cycle 25C)
- CDK1 (cyclin dependent kinase 1)
- CDK2 (cyclin dependent kinase 2)
- CDK4 (cyclin dependent kinase 4)
- CDK5 (cyclin dependent kinase 5)
- CDK5R1 (cyclin dependent kinase 5 regulatory subunit 1)
- CDK9 (cyclin dependent kinase 9)
- CDKN1B (cyclin dependent kinase inhibitor 1B)
- CHEK2 (checkpoint kinase 2)
- CNOT1 (CCR4-NOT transcription complex subunit 1)
- CNOT10 (CCR4-NOT transcription complex subunit 10)
- CNOT11 (CCR4-NOT transcription complex subunit 11)
- CNOT12 (CCR4-NOT transcription complex subunit 12)
- CNOT2 (CCR4-NOT transcription complex subunit 2)
- CNOT3 (CCR4-NOT transcription complex subunit 3)
- CNOT4 (CCR4-NOT transcription complex subunit 4)
- CNOT6 (CCR4-NOT transcription complex subunit 6)
- CNOT6L (CCR4-NOT transcription complex subunit 6 like)
- CNOT7 (CCR4-NOT transcription complex subunit 7)
- CNOT8 (CCR4-NOT transcription complex subunit 8)
- CNOT9 (CCR4-NOT transcription complex subunit 9)
- CRADD (CARD and death domain containing adaptor protein)
- CRLF3 (cytokine receptor like factor 3)
- E2F1 (E2F transcription factor 1)
- E2F4 (E2F transcription factor 4)
- E2F7 (E2F transcription factor 7)
- E2F8 (E2F transcription factor 8)
- EP300 (EP300 lysine acetyltransferase)
- EVI2B (ecotropic viral integration site 2B)
- FOXM1 (forkhead box M1)
- FOXO4 (forkhead box O4)
- GADD45A (growth arrest and DNA damage inducible alpha)
- GTSE1 (G2 and S-phase expressed 1)
- HMGN5 (high mobility group nucleosome binding domain 5)
- HSP90AB1 (heat shock protein 90 alpha family class B member 1)
- HSP90AB3P (heat shock protein 90 alpha family class B member 3, pseudogene)
- ID2 (inhibitor of DNA binding 2)
- MDM2 (MDM2 proto-oncogene)
- MDM4 (MDM4 regulator of p53)
- MED25 (mediator complex subunit 25)
- MIF (macrophage migration inhibitory factor)
- MUC1 (mucin 1, cell surface associated)
- MYBBP1A (MYB binding protein 1a)
- PCBP4 (poly(rC) binding protein 4)
- PCNA (proliferating cell nuclear antigen)
- PIDD1 (p53-induced death domain protein 1)
- PKD2 (polycystin 2, transient receptor potential cation channel)
- PLAGL1 (PLAG1 like zinc finger 1)
- PLK3 (polo like kinase 3)
- PML (PML nuclear body scaffold)
- POU4F1 (POU class 4 homeobox 1)
- PPP2R5B (protein phosphatase 2 regulatory subunit B'beta)
- PRKACA (protein kinase cAMP-activated catalytic subunit alpha)
- PRMT1 (protein arginine methyltransferase 1)
- RBL2 (RB transcriptional corepressor like 2)
- RGCC (regulator of cell cycle)
- RPL23 (ribosomal protein L23)
- RPL26 (ribosomal protein L26)
- RPL26L1 (ribosomal protein L26 like 1)
- RRP8 (ribosomal RNA processing 8)
- SETMAR (SET and mariner transposase domain methyltransferase)
- SLC25A33 (solute carrier family 25 member 33)
- SOX4 (SRY-box transcription factor 4)
- TFAP4 (transcription factor AP-4)
- TFDP1 (transcription factor Dp-1)
- TFDP2 (transcription factor Dp-2)
- TFDP3 (transcription factor Dp family member 3)
- TGFB1 (transforming growth factor beta 1)
- TP53 (tumor protein p53)
- TRIAP1 (TP53 regulated inhibitor of apoptosis 1)
- UHRF2 (ubiquitin like with PHD and ring finger domains 2)
- ZBTB17 (zinc finger and BTB domain containing 17)
- ZNF268 (zinc finger protein 268)
- ZNF385A (zinc finger protein 385A)
- ZNF484 (zinc finger protein 484)
